Organism: Homo sapiens
Source: Human Phenotype Ontology gene annotations

Genes with this phenotype in their diseases (1):
- NRAS (NRAS proto-oncogene, GTPase): Neurocutaneous Melanosis (OMIM:249400)

Phenotype: Numerous congenital melanocytic nevi
Identifier: HP:0005603
Parent terms: is a Melanocytic nevus
